Organism: Homo sapiens
Source: GenCC gene-disease validity submissions

Genes (6):
- NUTM2B-AS1 (NUTM2B antisense RNA 1): supportive (autosomal dominant, Orphanet) PMID:37923380
- RILPL1 (Rab interacting lysosomal protein like 1): supportive (autosomal dominant, Orphanet) PMID:35700120
- NOTCH2NLC (notch 2 N-terminal like C): supportive (autosomal dominant, Orphanet) PMID:33693509
- ABCD3 (ATP binding cassette subfamily D member 3): supportive (autosomal dominant, Orphanet) PMID:39068203
- LRP12 (LDL receptor related protein 12): supportive (autosomal dominant, Orphanet) PMID:31332380
- GIPC1 (GIPC PDZ domain containing family member 1): supportive (autosomal dominant, Orphanet) PMID:33374016

Disease: oculopharyngodistal myopathy
Identifier: MONDO:0025193
